Set: DIAOWANG
Species: Homo sapiens
Database: Enrichr library Enrichr Users Contributed Lists 2020
Set type: gene lists contributed by users
Resource: https://maayanlab.cloud/Enrichr

Genes (12):
GPI, ENO3, ENO1, TPI1, PGAM4, PKM, ALDOC, ALDOA, PGAM1, PGK1, GAPDH, LDHA
